Organism: Homo sapiens
Source: Harmonizome dataset CCLE Cell Line Proteomics
Set type: cell line
Association: gene-cell line associations by differential expression of genes across cell lines
Measurement: protein expression by mass spectrometry

Genes (323):
FANCI, SEC16A, STEAP1, RTN4, TREX1, GOLGA4, BUD13, LATS1, VGLL1, TRMT6, TMED1, CNOT3, PCBP2, DKK3, CUX1, VWA1, KIF4B, SNX21, ALKBH1, SGO1, BCL2L11, WDR70, ZC3HAV1L, HSPA8, MTMR3,
S100A4, SUSD5, SESN2, FBXL6, MCM2, RNF126, HLA-C, PIAS2, SUN2, KAT7, KANSL1, MTIF3, FLYWCH1, SYMPK, ACAA2, POLR2C, POLE, TEX30, NUDT14, NUDT19, TRMT1, GPS2, GTF2I, SLC39A6, NF1,
COLGALT2, NVL, MRPL52, RSRC2, ACP3, MPRIP, LYSMD2, SMPD2, HGF, INCENP, CEP55, UROD, DSCC1, ZMAT5, EVI2B, COA5, DYM, CLIC6, OTX1, TBC1D7, DOHH, ZFYVE19, FTSJ3, COPS4, FAR1,
LARP1, RNPC3, PELI2, TIMM22, TMPPE, ANP32A, CPD, LHPP, DCPS, MRPL14, TMEM97, PANK2, CAMK4, ARPP19, TPD52L2, NKAPD1, COMT, NDC1, AP2M1, NSMCE2, SELENON, FGFR1, TTC38, PIF1, TTC5,
UBE2C, GLMN, MAP2, IFT20, RNF114, RBM42, PDLIM7, RILPL2, ALDH4A1, SLC16A2, ANLN, KLK6, TMCC1, NOSIP, ZCCHC7, IRAG2, GTSF1, ANXA7, CEBPA, ST13, RBBP5, IRAK4, ZBTB14, NCAPH2, AKAP8L,
NAGLU, MTERF3, KCTD20, SEPTIN4, CDCA8, CHAF1B, LARP4, SLC25A33, RPL7L1, KDM1B, ZNF512B, CRYZL1, TDG, MFAP1, DST, NDUFA8, POLR3H, ACOX1, SLC39A11, POLR1H, PPIP5K1, TRAF3IP2, FANCD2, OXA1L, SNX16,
AIFM2, FAM162A, ZFYVE16, JARID2, PRKAG2, SERPINA1, SRP72, RNF138, OGFR, PPP2R5A, NRG1, TFDP1, SF3B3, LMNB1, SLC49A4, CCDC47, RIPK4, NFKBIB, ARHGAP25, IBA57, FKBP8, DUT, NFATC2IP, BCL11B, TCEA3,
CHDH, S100A9, PIGQ, LGALS9C, GCC1, SRSF1, CYP4F12, EIF3I, POLG2, INTS14, BLTP3A, CSRP3, TLK2, TMEM209, ICMT, GPAT4, RAP1A, COA4, BACC1, GINS1, SRSF11, MAX, CDCA5, RERE, TPM2,
MTDH, SAP30L, ZC3H12C, TADA3, TMEM185B, KRT72, SBNO1, DCP2, MTA2, OFD1, GADD45GIP1, YY1AP1, HNRNPAB, MORC3, SRPRA, FKBP5, WDR87, MDK, ZMIZ2, SYTL2, CRACD, SCAMP3, ADSL, RBBP6, TSEN54,
CCDC88B, NUP42, DCBLD1, MYH11, CGN, ZBTB35, NEK6, ABRACL, PDCD4, CBR1, GATD3, MBTPS2, PDIA5, RGS3, MYL4, SRP54, PSME3IP1, NHSL1, PKNOX1, ID1, PLEKHO2, DPH2, CENPM, PXN, NOVA1,
TOR1A, NFATC1, SUCLG1, ARHGDIA, SMS, ZKSCAN8, DYRK1A, BAHD1, FASTKD1, SIN3A, SF3A3, ESCO2, ZBED1, SKA3, STK38L, CPLX1, PIK3R4, APPL1, MICA, MYH10, UBOX5, EXOC6, SCN11A, SLX4, PHF5A,
CORO1B, ALG1, NIPAL1, SULT2B1, HMMR, HLA-DPA1, LGALS3, MYG1, RIOX2, DDRGK1, GEMIN5, MARCKSL1, GRSF1, RCOR2, HK3, ACADVL, CBX3, TSLIG3B, VMA21, POLR2E, GCSH, DDX18, ICE1, ZNF460, TK1,
TRIM9, ELAPOR1, TMEM102, DNAJA1, CPNE1, RTRAF, CARMIL2, ACSF3, RLIG1, STRBP, TOX4, ESRRA, FAHD1, WDR89, PEX2, TAF3, DPY19L3, EXO1, TOP3B, TMEM214, CLMN, SLC25A24, MICAL2

Set: CAKI1_KIDNEY
Renal Clear Cell Carcinoma cell line (Cancer Cell Line Encyclopedia)
Link: https://depmap.org/portal/cell_line/CAKI1_KIDNEY
